Organism: Rattus norvegicus
Source: Rat Genome Database disease ontology annotations
Evidence codes: ISO sequence orthology

Genes annotated directly (1):
- Kif7 (kinesin family member 7): ISO from OMIM; ISO from ClinVar PMID:16199547

Disease: hydrolethalus syndrome 2
A hydrolethalus syndrome that has material basis in homozygous or compound heterozygous mutation in the KIF7 gene on chromosome 15q26.1.
Identifier: DOID:0111356
Synonyms: HLS2
Parent terms: is a hydrolethalus syndrome
